Gene set: PBX3_A549_hg19_1 (part 1 of 2)
Species: Homo sapiens
Database: Harmonizome dataset ENCODE Transcription Factor Binding Site Profiles
Set type: transcription factor binding site profile
Association: gene-transcription factor binding site profile associations by binding of transcription factor near transcription start site of gene in cell line
Measurement: transcription factor DNA-binding by ChIP-seq

Genes (3414):
AAAS, AACS, AAGAB, AAK1, AAMP, AARS1, AASDHPPT, ABCA11P, ABCA15P, ABCA5, ABCA7, ABCB10, ABCB6, ABCB8, ABCB9, ABCF3, ABHD10, ABHD12, ABHD15, ABHD17B, ABHD2, ABHD5, ABHD8, ACAA1, ACACA,
ACAD10, ACADVL, ACAP2, ACAP3, ACBD5, ACLY, ACOT13, ACOT8, ACOX1, ACSL3, ACTB, ACTL6A, ACTN1, ACTN3, ACTN4, ACTR1A, ACTR1B, ACTR2, ACTR3, ACYP1, ADAD2, ADAM17, ADAM9, ADAMTS10, ADARB1,
ADAT1, ADAT2, ADAT3, ADCK5, ADGRF3, ADM, ADM5, ADNP, ADO, ADORA2B, ADPGK, ADPRS, ADRM1, ADSS1, AEBP2, AFF4, AFG2B, AFG3L1P, AFMID, AGBL5, AGFG2, AGK, AGPAT1, AGPAT3, AHNAK,
AHSA2P, AJM1, AJUBA, AK2, AKAP1, AKAP10, AKAP13, AKAP5, AKAP8, AKAP8L, AKR1B1, AKR1B15, AKR1E2, AKT1S1, AKTIP, ALDH16A1, ALDH3A1, ALDH3A2, ALDH3B1, ALG11, ALG3, ALKBH2, ALKBH5, ALKBH7, ALOXE3,
AMD1, AMDHD1, AMDHD2, AMER1, AMH, AMIGO2, AMIGO3, AMN1, AMOT, AMOTL2, AMZ2, AMZ2P1, ANAPC15, ANGPTL4, ANKHD1, ANKHD1-EIF4EBP3, ANKRD1, ANKRD10, ANKRD11, ANKRD13A, ANKRD13B, ANKRD13D, ANKRD16, ANKRD17, ANKRD18A,
ANKRD27, ANKRD37, ANKRD54, ANKZF1, ANO8, ANP32A, ANP32B, ANP32E, ANTKMT, ANXA2, ANXA4, AP1G1, AP1G2, AP2A1, AP3M2, AP3S1, AP3S2, AP4E1, AP4M1, AP5S1, AP5Z1, APOE, APOLD1, APPBP2, APPL1,
APRT, ARAF, ARF6, ARFGAP2, ARHGAP19, ARHGAP19-SLIT1, ARHGDIA, ARHGEF1, ARHGEF10, ARHGEF12, ARHGEF17, ARID1A, ARID2, ARID4A, ARID4B, ARIH1, ARL1, ARL14EP, ARL15, ARL16, ARL4A, ARL5C, ARL6IP1, ARL6IP4, ARL6IP6,
ARL8B, ARMC6, ARMC7, ARMCX5, ARMCX5-GPRASP2, ARMH1, ARMH3, ARPC1B, ARPC3, ARPC5L, ARPP19, ARRDC1-AS1, ARRDC4, ARSD, ARVCF, ASB6, ASF1B, ASH1L, ASH2L, ASPH, ASPM, ASPSCR1, ASXL1, ATAD2, ATAD2B,
ATAD3A, ATF2, ATF4, ATF5, ATF7, ATG12, ATG14, ATG16L2, ATG4B, ATG9A, ATIC, ATL2, ATL3, ATP1A3, ATP2A2, ATP5F1B, ATP5F1E, ATP5PD, ATP6AP1, ATP6AP2, ATP6V0A2, ATP6V0B, ATP6V0D1, ATP6V0E2, ATP6V1H,
ATP7B, ATPAF2, ATR, ATRN, ATXN10, ATXN1L, ATXN2, ATXN2L, ATXN7L2, AUP1, AURKAIP1, AURKB, AVPI1, AZIN1, B3GALT4, B3GAT3, B3GNT9, B4GALT2, B4GALT7, B9D2, BABAM1, BACC1, BAD, BAHCC1, BAIAP2,
BAMBI, BANF1, BASP1, BASP1-AS1, BAX, BAZ1B, BAZ2A, BBS10, BBS12, BBX, BCAS3, BCAT2, BCL2L1, BCL2L12, BCL2L2, BCL2L2-PABPN1, BCL3, BCL9L, BET1L, BHLHE40, BICDL3P, BICRA, BIRC6, BKGD, BLOC1S3,
BMAL1, BMF, BMS1, BMS1P4, BNIP1, BNIP3L, BOLA3, BOLA3-DT, BPGM, BPTF, BRAP, BRD10, BRF2, BRICD5, BRIP1, BRIX1, BRMS1L, BRPF3, BRWD1, BRWD1-AS1, BTBD1, BTBD19, BTD, BTG1, BUB3,
BUD13, BZW1, C11ORF48, C11orf68, C12orf57, C12orf60, C17orf75, C18orf32, C19orf25, C19orf33, C19orf47, C19orf48P, C19orf53, C19orf73, C1orf35, C1orf56, C1QTNF6, C20orf144, C22orf39, C2CD5, C3orf18, C3orf62, C5orf22, C5orf24, C8G,
C8orf33, C8orf58, C8orf82, C9orf163, C9orf43, C9orf78, C9orf85, CAAP1, CACNG6, CACYBP, CAD, CAHM, CALM1, CALM2, CALM3, CALR, CAMLG, CAMSAP2, CAMTA1, CAND1, CANX, CAP1, CAPN2, CAPN7, CAPNS1,
CAPRIN1, CAPRIN2, CARHSP1, CARS1, CASC3, CASKIN2, CAST, CAVIN1, CBLB, CBX3, CBX5, CBX8, CCAR2, CCDC102A, CCDC106, CCDC107, CCDC121, CCDC137, CCDC159, CCDC24, CCDC38, CCDC59, CCDC61, CCDC77, CCDC78,
CCDC80, CCDC85B, CCDC88A, CCDC9, CCDC97, CCN2, CCNDBP1, CCNE2, CCNG1, CCNG2, CCNI, CCNK, CCNL1, CCNL2, CCT2, CCT3, CCT4, CCT7, CD151, CD2BP2, CD320, CD55, CD63, CD68, CDC16,
CDC25A, CDC25B, CDC42EP4, CDCA2, CDCA3, CDCA7, CDH15, CDH24, CDK10, CDK11A, CDK11B, CDK13, CDK16, CDK2AP2, CDK5, CDK5R1, CDK5R2, CDK5RAP3, CDKN1B, CDKN2D, CDKN3, CDNF, CDR2, CDT1, CEBPA,
CEBPG, CELSR3, CEMP1, CEND1, CENPA, CENPBD1P, CENPF, CENPN, CENPT, CENPU, CEP131, CEP152, CEP19, CEP350, CEP44, CEP55, CEP57, CEP89, CEP95, CERS6, CETN4P, CFAP20, CFAP298, CFAP410, CFAP418,
CFAP52, CFL1, CGRRF1, CHAC1, CHAC2, CHAF1A, CHCHD2, CHCHD7, CHD2, CHD3, CHD6, CHD8, CHFR, CHLSN, CHMP2A, CHMP4A, CHPF2, CHRAC1, CHTF18, CHTF8, CHTOP, CIAO3, CIDECP1, CIRBP, CIRBP-AS1,
CISD3, CIT, CITED2, CKS2, CLCF1, CLCN2, CLCN6, CLDND2, CLEC11A, CLIC3, CLIC4, CLK1, CLK2, CLN6, CLN8, CLPX, CLTC, CLTCL1, CLUH, CMC2, CNEP1R1, CNIH2, CNNM2, CNNM3, CNOT1,
CNOT11, CNOT3, CNOT6, CNOT6L, CNOT8, CNP, CNPY2, CNPY3, CNST, CNTN1, COA5, COA6, COG1, COG8, COL4A5, COL4A6, COL5A1, COL6A4P1, COL7A1, COMMD1, COMTD1, COPE, COPG2, COPS3, COPS4,
COPS6, COPS7A, COPS7B, COPZ1, COQ7, COQ8B, CORO1C, COX10, COX11, COX18, COX19, COX20, COX5A, COX6B1, COX8A, CPEB2, CPEB4, CPPED1, CPSF1, CPSF2, CPSF3, CPSF4, CPSF7, CPT1C, CRACR2B,
CRBN, CREB3, CREB3L2, CREB3L3, CREB3L4, CREBL2, CREBRF, CRELD1, CREM, CRIP2, CRK, CRKL, CRLF3, CROT, CRTC2, CRY2, CRYM, CRYZL1, CSAD, CSE1L, CSKMT, CSNK1D, CSNK1G1, CSRNP1, CSRNP2,
CST3, CTBP1, CTBP1-DT, CTDSP1, CTDSP2, CTNNB1, CTNS, CTPS1, CTSL, CTTNBP2NL, CUEDC2, CUL4A, CUL7, CYB5A, CYB5D1, CYB5D2, CYB5R5, CYBA, CYC1, CYCS, CYLD, CYP20A1, CYP27B1, CYP2R1, CYP51A1,
CYREN, CYRIB, CYSRT1, CYSTM1, CYTH2, DALRD3, DAP3, DAPK3, DAZAP2, DBIL5P, DBP, DCAF10, DCAF11, DCAF15, DCAF4, DCAF5, DCAF7, DCAKD, DCLRE1A, DCP1A, DCTN4, DCTN5, DCUN1D3, DCUN1D4, DDA1,
DDAH2, DDB1, DDHD1, DDIT3, DDIT4, DDRGK1, DDX1, DDX11, DDX39A, DDX46, DDX49, DDX5, DDX51, DDX56, DDX59, DEAF1, DECR2, DEDD, DELE1, DENND2C, DENND3, DENND4B, DEPP1, DERA, DERL2,
DGAT1, DGCR8, DHCR7, DHDDS, DHRS13, DHX38, DIAPH1, DIAPH3, DIPK2A, DKK1, DLEU2, DLG4, DLGAP5, DLK2, DLL4, DMAP1, DMPK, DMWD, DNAAF2, DNAI3, DNAJA1, DNAJA3, DNAJB1, DNAJB14, DNAJB2,
DNAJB4, DNAJB5, DNAJC14, DNAJC17, DNAJC2, DNAJC27, DNAJC27-AS1, DNAJC4, DNAJC7, DNAJC9, DNAJC9-AS1, DNAL4, DNASE1L2, DNM2, DNMT1, DOCK5, DOLK, DOLPP1, DPH7, DPM2, DPM3, DPP3, DPP7, DPP8, DPP9,
DPY19L3, DPY19L4, DRAP1, DRC10, DRC12, DRC3, DRC8, DRG2, DROSHA, DSTN, DSTYK, DTX4, DTYMK, DUS1L, DUSP1, DUSP10, DUSP14, DUSP28, DUSP4, DUSP5, DUSP6, DVL2, DXO, DYNC1H1, DYNC2I1,
DYNC2I2, DYNLRB1, DYNLT2B, DYNLT4, DYRK1A, DYRK1B, E2F3, E2F4, E4F1, EARS2, EBAG9, ECE2, ECI1, EDA, EDC4, EDN1, EEA1, EED, EEF1A1, EEF1AKMT1, EEF1AKMT3, EEF1B2, EEF1D, EEF1G, EFCAB11,
EFCAB13, EFNB2, EFR3B, EGLN2, EHBP1L1, EHD1, EHMT1, EID3, EIF1, EIF1AD, EIF1AY, EIF2A, EIF2AK3, EIF2B2, EIF2B3, EIF2B4, EIF3G, EIF4A1, EIF4A2, EIF4E2, EIF4EBP1, EIF4EBP3, EIF4G2, EIF5, EIF5A,
EIPR1, ELAC2, ELAVL1, ELAVL2, ELAVL3, ELF3, ELK1, ELK4, ELMO2, ELMO3, ELOC, EMC6, EMC9, EMD, EME2, EML6, ENDOG, ENDOV, ENKUR, ENO1, ENO1-AS1, ENOPH1, ENSA, ENTPD4, ENTPD6,
ENTPD7, ENTR1, EOLA2, EPB41, EPC1, EPHA2, EPHA4, EPHA7, EPHB3, EPM2AIP1, EPN1, EPS8L2, ERAP1, ERBB3, ERC2, ERCC1, ERCC2, ERCC6L2, ERCC6L2-AS1, ERF, ERG28, ERI2, ERI3, ERICH1, ERN1,
ERRFI1, ERV3-1, ESPL1, ESR2, ESRP2, ETFB, ETV1, ETV5, EVI5L, EXD2, EXD3, EXOC3L1, EXOSC4, EXOSC6, EXT1, EZH2, FAAP100, FAAP24, FADS1, FADS2, FAHD1, FAHD2A, FAM111B, FAM117A, FAM120A,
FAM120AOS, FAM120C, FAM131A, FAM156A, FAM161A, FAM168B, FAM174C, FAM201A, FAM216A, FAM50A, FAM53C, FAM76A, FAM76B, FAN1, FANCA, FANCD2, FANCF, FANCM, FAR1, FASN, FASTK, FAT1, FAT4, FBF1, FBH1,
FBN2, FBXL14, FBXL15, FBXL17, FBXL20, FBXL6, FBXL7, FBXO17, FBXO22, FBXO24, FBXO31, FBXO36, FBXO8, FBXW2, FBXW4, FBXW5, FDFT1, FDX2, FEM1B, FEM1C, FERRY3, FGD6, FGFR1OP2, FGL1, FHIT,
FIBP, FICD, FIMP1, FIZ1, FKBP10, FKBP14, FKBP1A, FKBP1A-SDCBP2, FKBP2, FKBP3, FKBP8, FKBP9, FLAD1, FLCN, FLII, FLJ21408, FLYWCH1, FMNL3, FNDC3B, FOS, FOSB, FOSL1, FOSL2, FOXA2, FOXH1,
FOXJ3, FOXK2, FOXN2, FOXO1, FOXO3, FOXP1, FPGS, FRA10AC1, FREY1, FRMD5, FRYL, FSCN1, FSD1L, FSTL3, FTH1, FTL, FUS, FUT2BP, FUT8, FYN, FZD4, FZD8, G3BP1, G3BP2, G6PC3,
G6PD, GABARAP, GABPB1, GABPB1-IT1, GABPB2, GADD45A, GADD45B, GAK, GALE, GALNS, GALNT14, GALNT18, GALNT2, GALT, GAN, GANAB, GAPDH, GARIN5B, GAS2L3, GAS5, GATAD2A, GATAD2B, GATD3, GBA1, GBA1LP,
GBE1, GBF1, GCAT, GCN1, GDF9, GDI1, GDI2, GEMIN4, GEMIN7, GET4, GFER, GFM1, GFM2, GFPT1, GGA2, GGA3, GGCX, GGN, GGNBP2, GGPS1, GID4, GIPC1, GLB1L, GLCCI1, GLCE,
GLE1, GLI1, GLI4, GLIPR1L2, GLOD4, GLRA3, GLRX3, GLRX5, GLS, GLTPD2, GMEB2, GMPPB, GMPS, GNA11, GNA12, GNAZ, GNB2, GNG13, GNL3L, GNPNAT1, GNPTG, GOLGA1, GOLGA3, GOLIM4, GOLPH3L,
GOLT1B, GOT1, GPAA1, GPAM, GPBP1, GPBP1L1, GPC1, GPI, GPN1, GPN2, GPN3, GPR108, GPR137, GPR137C, GPR158, GPR39, GPRC5A, GPRC5C, GPS2, GPT, GPX1, GPX4, GRAMD1A, GRAMD2A, GRB2,
GRIN2D, GRK6, GRPEL1, GRWD1, GSE1, GSK3A, GSK3B, GSPT1, GSTP1, GSTZ1, GTF2A2, GTF2IRD2B, GTF3C2, GTF3C3, GTF3C5, GTPBP1, GTPBP3, GTPBP8, GUK1, GUSB, GXYLT1, GYS1, H1-10, H1-10-AS1, H1-2,
H1-3, H1-4, H2AC11, H2AC12, H2AC13, H2AC17, H2AC20, H2AC21, H2AC4, H2AC6, H2AJ, H2AX, H2AZ2, H2BC11, H2BC12, H2BC17, H2BC21, H2BC4, H2BC5, H3-3A, H3-3B, H3C1, H3C10, H3C11, H3C12,
H3C2, H3P6, H4C1, H4C13, H4C16, H4C2, H4C3, H4C4, H4C8, HACL1, HAGH, HAGHL, HAMP, HAP1, HAPSTR1, HAUS7, HBP1, HBQ1, HCCS, HCFC1, HCFC1R1, HCG25, HCN2, HDAC10, HDAC11,
HDAC4, HDAC7, HDGFL2, HDLBP, HEATR5A, HECTD4, HEMK1, HEMK2, HERC1, HERC3, HES1, HES4, HEXA, HEXA-AS1, HEXIM1, HEXIM2, HEY1, HGS, HIBADH, HIC1, HIF1A, HINFP, HINT2, HINT3, HIP1,
HIPK3, HIRA, HIRIP3, HIVEP3, HJURP, HLTF, HMCES, HMG20A, HMGB2, HMGCL, HMGCR, HMGCS1, HMGN2, HMGN3, HMOX1, HNF1B, HNRNPA0, HNRNPA1, HNRNPA1P10, HNRNPA2B1, HNRNPA3, HNRNPAB, HNRNPC, HNRNPD, HNRNPDL,
HNRNPF, HNRNPH1, HNRNPH3, HNRNPK, HNRNPL, HNRNPLL, HNRNPR, HNRNPU, HNRNPUL1, HOMEZ, HOOK1, HOOK3, HOXB9, HOXC4, HOXC5, HOXC6, HOXC9, HOXD8, HPCAL4, HRAS, HS3ST3B1, HSD17B12, HSD3B7, HSP90AB1, HSP90B1,
HSPA14, HSPA1L, HSPA2, HSPA5, HSPA8, HSPB6, HSPB9, HTRA2, HTT, HTT-AS, HYCC1, HYI, HYKK, IAH1, IBA57, ICE1, ID1, ID2, IDH3G, IDI1, IER2, IER3, IER5, IER5L, IFFO1,
IFT27, IFT46, IFT56, IFT74, IGF2BP1, IGF2BP3, IGFBP4, IGHMBP2, IGSF9B, IK, IKBKG, IL11, IL11RA, IL4I1, IL6ST, ILF3, IMMT, IMPDH2, INAFM1, INCENP, INF2, ING1, ING4, ING5, INIP,
INO80C, INO80E, INPP5A, INPP5K, INPPL1, INSR, INTS1, INTS13, INTS14, INTS3, INTS4, INTS5, INTS6, IP6K1, IPO4, IPO9, IQCC, IQCH, IREB2, IRF2BP1, IRF2BPL, IRF3, IRF7, IRF8, IRF9,
IRS2, IRX2, IRX2-DT, ISG20, ISLR, ISOC2, IST1, ISYNA1, ITFG2, ITGA3, ITGB1, ITGB1BP1, ITGB5, ITPKC, ITSN1, IVD, IVNS1ABP, IZUMO4, JADE2, JAG1, JAG2, JAK2, JARID2, JMJD1C, JMJD4,
JMJD6, JMJD7, JMJD7-PLA2G4B, JMJD8, JOSD2, JPT1, JPT2, JRK, JUNB, JUND, JUP, KANK3, KANSL2, KANSL3, KAT2A, KAT5, KAT6A, KAT6B, KAT7, KAT8, KATNAL2, KATNB1, KBTBD3, KBTBD4, KCNAB2,
KCNQ1OT1, KCTD11, KCTD15, KCTD2, KCTD5, KCTD7, KCTD9, KDELR1, KDM1A, KDM3A, KDM4A, KDM4B, KDM4C, KDM5A, KDM5B, KDM5C, KDM5D, KDM6A, KDM7A, KHDC4, KHDRBS2, KHSRP, KIAA0232, KIAA0513, KIAA0753,
KICS2, KIF18B, KIF1B, KIF21A, KIFC3, KLC1, KLC2, KLF10, KLF13, KLF16, KLF5, KLF7, KLHDC3, KLHL11, KLHL12, KLHL25, KLLN, KMT2D, KMT2E, KMT5A, KMT5B, KMT5C, KPNB1, KPTN, KREMEN2,
KRT18, KRT8, KSR2, LACTB, LACTB2, LAG3, LAMB1, LAMP1, LAMTOR4, LAMTOR5, LAPTM4A, LAPTM4B, LASP1, LBH, LBX2, LCLAT1, LCMT1, LCORL, LDAH, LDHA, LDHB, LENG1, LENG9, LETM2, LHB,
LIF, LIG1, LIG3, LIMS1, LIN37, LINC00111, LINC00273, LINC00313, LINC00324, LINC00473, LINC00862, LINC01465, LINC01547, LINC03042, LIX1L, LLGL1, LLGL2, LMAN2, LMBR1L, LMNA, LMNB1, LMO4, LMTK2, LMX1B, LNPEP,
LOC100128164, LOC100130093, LOC100130417, LOC100131655, LOC100131691, LOC100132356, LOC100133315, LOC100268168, LOC100287015, LOC100287042, LOC100287944, LOC100288842, LOC100288846, LOC100289230, LOC100289495, LOC100294362, LOC100505549, LOC100506368, LOC100507217, LOC100507373, LOC100507564, LOC100630918, LOC145783, LOC148413, LOC155060,
LOC283194, LOC284023, LOC284080, LOC440028, LOC440600, LOC644656, LOC646862, LOC646903, LOC652276, LOC730101, LOC730668, LOC81691, LPCAT3, LPXN, LRCH4, LRFN4, LRIG2, LRP10, LRP6, LRP8, LRPPRC, LRR1, LRRC24, LRRC28, LRRC37A3,
LRRC45, LRRC56, LRSAM1, LSM14A, LSM4, LTN1, LUC7L3, LY6K, LYNX1, LYPLA2, LYRM1, MACO1, MACROD2, MADD, MAF, MAF1, MAFA, MAFG, MAFG-AS1, MAGI1, MAGOH, MAIP1, MALAT1, MAMDC4, MAML1,
MAML3, MAN1B1, MAN2C1, MANBAL, MAP1LC3B, MAP2K1, MAP2K2, MAP2K3, MAP3K11, MAP3K12, MAP3K14, MAP3K3, MAP3K8, MAP3K9, MAP4K2, MAPK1IP1L, MAPK6, MAPK8IP3, MAPK9, MARCHF2, MARCHF3, MARCHF8, MAST4, MAT2A, MATCAP1,
MAVS, MAZ, MBD1, MBD3, MBD6, MBLAC1, MBLAC2, MBOAT2, MBOAT7, MBTD1, MC1R, MCEE, MCM3AP, MCM7, MCM8, MCOLN1, MCPH1, MCRIP1, MCU, MDC1, MDH1, MDH2, MDK, MDM2, MDN1,
MDP1, ME2, MEA1, MEAK7, MECP2, MED13, MED14, MED17, MED19, MED23, MED29, MED30, MED7, MEF2A, MEF2D, MEGF8, MEGF9, MEIS2, MEMO1, MEPCE, MET, METAP2, METRN, METTL1, METTL21A,
METTL23, METTL25, MEX3C, MFSD11, MGAT1, MGAT2, MGAT4B, MGC16275, MGME1, MIA2, MIAT, MIDN, MIEF2, MIF4GD, MIGA2, MIIP, MINDY2, MIR1229, MIR1282, MIR1292, MIR141, MIR150, MIR1538, MIR1539, MIR17HG,
MIR181A2HG, MIR1908, MIR191, MIR1915, MIR1915HG, MIR200C, MIR21, MIR22, MIR22HG, MIR23A, MIR23AHG, MIR24-2, MIR27A, MIR30A, MIR3143, MIR3153, MIR3175, MIR3178, MIR3187, MIR3188, MIR3190, MIR3191, MIR3193, MIR320A, MIR324,
MIR33B, MIR3613, MIR3652, MIR3655, MIR3678, MIR3912, MIR3913-1, MIR3913-2, MIR425, MIR4321, MIR4442, MIR4469, MIR4470, MIR4479, MIR4492, MIR450A2, MIR4515, MIR4519, MIR4521, MIR4523, MIR4530, MIR4638, MIR4647, MIR4649, MIR4651,
MIR4665, MIR4674, MIR4683, MIR4690, MIR4710, MIR4733, MIR4738, MIR4740, MIR4749, MIR4754, MIR4756, MIR4757, MIR4758, MIR4763, MIR542, MIR636, MIR638, MIR639, MIR658, MIR663A, MIR92B, MIR933, MIR935, MIR939, MIRLET7B,
MIRLET7I, MIS12, MIS18A, MIS18BP1, MISP, MKKS, MKRN2, MLF2, MLH1, MLLT1, MLLT10, MLST8, MLX, MMAA, MMAB, MMD, MMS19, MNT, MOB1A, MOB3A, MOB4, MON1B, MORF4L1, MOSPD1, MPDU1
